hsa-miR-2467-3p
Homo sapiens, ENCORI (starBase), predicted sites supported by Argonaute CLIP-seq

Targets (1376):
BCAS3, RUSC1, GYS1, MPHOSPH9, GIT1, PLEKHA6, DPY19L4, PXN, SLC6A6, NEK9, BCL9, RAB1A, TEX2, SPSB3, ISY1-RAB43, ZNF276, TOX4, TP53INP1, BBX, ZNF496, PCSK7, ACTN4, PPP1R13B, UBR7, EI24,
PPARGC1B, EPB41, MARS2, GPATCH3, STC1, LARP4B, MAP3K3, ASCL1, ABL1, GNB1, PDK1, GLT8D1, SLC1A2, MSRB3, CCAR2, WNK1, PDE7A, REG1A, AKAP13, CDCA8, PCTP, LPP, KIF22, MTHFR, MEF2D,
TIMM13, COPG1, INPP5A, MARCHF6, GAS1, NAA40, CRY2, UQCRB, RBM4, PNMA2, NRXN1, NSD2, CCDC117, PLEKHA3, MTHFD2, PCDHA10, DYNLL2, MAD2L1, MEF2C, CBX5, VEGFB, SRRM4, COL1A1, AL591806.2, C3orf80,
SDC2, TNS3, UNC119B, ZFHX3, SSR1, CCDC88A, SLC30A4, ZFX, MECP2, M6PR, KMT2D, SESN1, ABHD2, OTULIN, SLC29A4, USP36, TUFT1, C1QTNF5, WASF2, MASP1, IMPACT, TMEM33, SUGP2, CELSR2, CERS2,
PRKD3, SLC6A9, SLC35F6, CXCL5, TESPA1, SPEN, TXNDC5, ANKRD52, MLF2, KCNC4, RTN3, CCNL1, PISD, HTT, WDR91, PI4K2A, SMYD5, SND1, FZD6, DTX4, LNPK, STRBP, ATL3, STAT5B, STC2,
EFNA3, SSH2, NOVA2, PCDHA3, CTNND1, CNP, SLC35F2, NACC1, ARHGAP35, HGH1, RHOA, CBFA2T3, AHCYL2, ZNF706, GAN, FKBP14, NR3C1, KAT7, SYT1, ZMYM6, VMA21, MAPK10, CCSAP, NLE1, ENTREP3,
SLC30A6, IGF2BP3, GRAMD4, SCARB2, PDE2A, PSMD5, AC005520.1, POGZ, HK2, SLC7A7, SYPL2, IFIT2, SRGAP1, VASH1, TENT4A, ALPP, B4GALT1, SVIL, EVI5, INO80D, MERTK, H3-3B, CPEB2, C8orf33, TMEM70,
PACS2, LUZP1, TUB, EIF3E, CNOT6L, GALNT1, NME4, MARK4, GFAP, SLITRK1, NRAS, FKBP10, CDON, PRKAR1A, CYB561, ZNF614, FKBP8, TNPO1, GBF1, MPP2, PCDHA1, SLAIN2, RPA2, OBI1, MAP9,
SLC25A37, DNHD1, DDX6, NECTIN3, ASB13, LPGAT1, MID1IP1, HIF1AN, BRPF3, GOT2, RCOR1, ARF5, BCL3, AHDC1, TGFBR2, UBA6, PKMYT1, ZBTB46, SENP5, NIBAN1, TSC22D1, C19orf47, TMPPE, FAM168A, MYO9A,
TRIM22, FGFR1, SGCB, TNPO2, CDK4, RAB22A, CPSF7, MED14, GPR107, TNRC6B, CAMK2N1, GMFB, ABCA3, XPO6, KMT2A, ZNF292, SDE2, RNF122, PPP2R5E, DDIAS, ADARB1, PNKD, COX10, EAF1, CYB561A3,
IPO8, PEX26, RHOU, DFFA, RAMAC, FGF5, NKX3-2, CCDC71L, DSTYK, SP6, WASF3, RAB36, SPATA2, TSPAN31, FHIP2B, REV3L, HOMEZ, C1orf115, TSPAN14, ALPK3, FOXM1, AC012213.5, CARHSP1, SLC22A17, ZNF831,
TXLNA, PCDHA7, BMPR2, SZRD1, TTC39A, POM121C, ZNF664, EIF1, RASSF3, SLC1A3, MMGT1, RHOBTB2, HDAC10, AMOTL2, CNOT12, TBXA2R, RNF24, EIF1AD, SYT11, DERL1, CDK6, RNF38, CEP350, ZZZ3, MTMR9,
STIM2, SMPD3, ARHGDIA, EDN2, GLIPR2, NR5A2, VTA1, ICMT, TK1, TTBK2, MPZL1, DNAJA3, MBOAT2, CD81, RTF2, SKI, PCDHAC1, AP1M1, ZRANB1, FZD5, MEPCE, PCDHA13, RAB3B, VPS37B, NCS1,
GOLGA3, ATP1B3, PDAP1, ST6GAL1, TSN, SOX13, SPATA13, THRA, UBB, BPNT2, SLC16A6, ZNF410, ITCH, PLCXD1, CEBPZOS, FOXO3, DCAF7, IFNAR1, F11R, ZNRF3, RASA1, DNAJB6, USP22, DACT3, GSK3B,
ENAH, MARCKS, TTLL4, AP001931.2, GPCPD1, KATNBL1, CGN, FAM117B, IGDCC4, DCUN1D3, TIMP2, RELN, THBS1, FRMD6, AL121758.1, TOR1AIP2, KCTD20, HOXC6, ERF, SIAH2, EGLN1, ALG8, SLC41A1, GNPNAT1, EDC3,
DHDDS, RALGPS2, KATNAL1, SEC16A, SMOC1, LSAMP, KCNN4, ARL8B, SREBF1, GPALPP1, OGT, SOCS3, PIK3R1, CTSD, MED13L, CDC7, BCL2L13, CIAPIN1, STMND1, PCDHA12, FANCD2, CNNM2, UNC5B, PCNX1, DHCR7,
DYRK1A, LIMK1, PPIL2, PPM1G, CNPPD1, SNX4, AHR, OSBPL3, UAP1L1, PCDHA4, FXYD3, ZNF264, SPIN1, MIDEAS, ADGRG1, ARF3, CCDC97, IGF1R, UBL4A, GNG12, HEATR1, DCTN1, ST13, KHDRBS1, XIAP,
FABP3, NNT, TMEM68, CCNF, UBTD2, UBFD1, XIRP1, CSTPP1, APH1A, MARK2, GATA4, RGCC, CD74, LRRC47, CSNK1A1, ANKRD40, VASP, CDKN1C, PPIE, ZDHHC22, MFF, ZNF445, RAD23A, METTL22, HIPK2,
UGDH, SUN2, TNFAIP3, UBTD1, SON, EGR1, ZNF703, PPARD, PPP2R5A, SSH1, FAM219B, AGAP3, CTDSP2, PANK3, NPHP3, CBL, SLC35F1, FYCO1, BMP7, CIZ1, GTSE1, UPF1, ZNF609, ETV1, NABP1,
HOXB13, ATG2A, PHYHIP, KCMF1, PRCC, SYP, UBE4B, GSPT1, PHLPP2, NFE2L1, ARRDC1, CCNT1, ANTXR2, ZNF207, SENP8, STIMATE, MPDU1, SNU13, SLC6A8, TAF11, TMEM167A, CCL22, COL4A5, ZNF142, PCDHA5,
RTL10, CLOCK, CYTH1, E2F4, RGP1, CCDC9B, HGS, FOXP2, XPOT, STK17B, CCDC47, AURKB, SAR1B, C21orf91, COPS8, SNAP23, SNRNP70, UNKL, NDUFS1, FMNL3, KIF3B, MPI, GALNT2, INPP4B, PTAR1,
EID2, EEIG1, MFN2, THAP5, KIF13A, CPOX, UBE2G1, FOXP4, H6PD, LDLRAD3, POLE3, ITGB1BP1, RNF4, IGF2, SPRYD3, MORF4L2, SCN2A, CALM2, IGFBP4, LDLRAP1, PTPN11, CLPB, STARD7, SLC37A3, KPNA6,
LGALS3BP, EIF4EBP2, NACC2, LONP1, INSM1, ZNF106, ZFAND5, CHSY1, SLC25A32, TMED4, SIGIRR, ACER3, WIPF2, ATG14, SLC7A1, KIF5B, CCDC32, CREG2, TTYH3, PFDN2, TBC1D9B, MRPL42, CSNK2A1, HELZ, LEPROT,
NAA60, E2F3, USP47, ARHGEF9, PGAM1, KPNA4, KIF3C, QKI, TEX19, DCTN5, ABCF2, S100A14, GOLPH3L, SYNCRIP, SEC22C, SLC29A1, ZHX2, ATP2A3, DGKD, MDM2, PICALM, PHC3, WDTC1, RACGAP1, FAM167A,
FEM1B, MYCL, IRF4, UBE2V1, DDAH1, SLC35D1, ADGRL2, HSPB8, DAB2IP, STK35, PCDH1, FOXP1, DUSP16, BMF, NECTIN1, NHSL1, JAGN1, JAM3, PTBP3, GTPBP2, ITPKB, DRG2, TRIM11, RHOG, ENSA,
NOL4L, PGAP6, TTC17, MKLN1, KIAA1549L, MTMR2, OGDH, ZMIZ2, PVR, AP1S1, POU2F2, MZT1, HOXB8, NUDT5, FOXRED2, RAB5B, FBXO42, NTN1, EHD3, KMT2C, SYNM, SIX4, PDCL, CDK2, TRPC4AP,
SPOCK2, ATXN7L3, TGIF2, LIMD1, NECAP1, STX6, VOPP1, EIF5A2, NAA30, NUCKS1, AMOTL1, NFIX, ERCC6, CDK5R1, DPAGT1, CCDC25, PARP9, TGOLN2, USP21, PCDHA11, RETREG3, GPR137, NR1H2, DNAJA1, ZBTB34,
FKBP1C, ASIC1, CAPN5, SFSWAP, ZYX, SP1, DIAPH2, GCSAM, TMEM178B, TRABD2A, BNIP2, EFCAB14, SNAPC3, KDR, RAB43, ARK2N, AC025283.2, TMEM198, CPEB4, ACVR1B, STAM, PHAF1, KSR2, SBNO1, POLR2F,
TATDN2, MTURN, ACHE, C1orf21, ZNF652, OTUB1, USP9X, PLAGL1, CDCA5, FBLN1, GLUL, ADAP1, SMG7, SLC9A1, CAMK2G, ULK1, TIE1, PEDS1-UBE2V1, KBTBD6, L3MBTL2, N4BP1, POLE4, AGRN, POGLUT3, ONECUT2,
SREBF2, SOD2, TULP4, RYBP, PITPNA, LARP1, NCKAP5L, HMGA2, TGFBR1, PSMB7, ARL2BP, JCAD, THSD4, SLC39A9, GRB10, RNF144A, BCDIN3D, GUCD1, GAS7, MSMO1, CHURC1, CX3CL1, MXD4, KANK2, GRPEL2,
TMEM121B, LDB3, XBP1, RARA, UBE2L3, RARG, PRXL2B, SYNPO, STAG2, POFUT1, NPNT, VGLL3, ELAVL1, TENT5A, PFDN1, PRDX6, PTCH1, TMT1B, NRCAM, DLST, SIDT2, ANKFY1, TARDBP, IPO9, KHSRP,
RPL37, STYX, BMPR1A, LSM12, LRPAP1, FMR1, STK40, HSP90AA1, NHERF2, NOVA1, RAVER2, KIF21B, ARFGEF2, CTSZ, ALX4, ERFE, SLC12A7, BMP2K, RNF135, RAB11A, PGAP4, PRRT2, PTGFRN, RNF185, VANGL1,
RCE1, LRRC41, ZNF260, CLIP1, MADD, ARL16, QSER1, EPB41L1, BEND7, REL, PINK1, TMEM123, G6PD, SLC41A3, RAB3D, GFOD1, TEF, TRRAP, RNF145, LCP1, FLII, CACFD1, GSK3A, TIMM17A, DCUN1D2,
FAM168B, TMPO, SEC11A, NUDT16, PDLIM1, ATXN7L3B, PIK3IP1, FBXO3, PNPO, VAPB, RBM14-RBM4, EFS, EMB, SPTY2D1, TBC1D16, ZNF185, UGGT1, VPS41, MAP3K21, GSTCD, POU2F1, TACC1, ALDH3A2, FKTN, AK4,
TOB2, UBE2E3, NMT1, MAN1A1, CHST3, PDXDC1, TAF5L, TTC31, GNS, GIGYF1, TPM3, PTPN1, TMEM18, PPP1R3B, TSC22D4, CERS6, FRS2, DUS1L, NRBP1, CSRNP2, ARPC4, ARIH2, ERG28, ERO1A, ARID5B,
PDS5B, MRPL28, ZNF592, MAP3K9, ARL4C, STIL, FKBP1A, AC009879.3, UBE2J1, ZDHHC5, ZNF526, EDNRA, REEP3, SLC20A1, GNG7, LMNB1, UBE3C, RICTOR, AL445524.2, KLF12, VAV2, MFRP, TLE5, MAFG, PACS1,
SF3A1, MN1, ARRDC4, GLRX5, CDV3, ZDHHC18, SRXN1, CLSTN1, OTUD7B, PGP, WDR6, ATXN2, APLP2, PCNA, FBXW2, GOLM2, RIMOC1, IP6K2, HSPA13, UHMK1, CUX1, ZNHIT6, PIK3R3, DDX17, TCOF1,
AGFG2, RNF7, HNRNPK, CNPY3, WWTR1, KIF18B, CCDC50, IFT46, ZNF618, SIPA1L2, TTL, RASGEF1B, SREK1, LSM11, CEBPB, ARF1, BACE1, SLC44A2, CNTNAP1, WNK2, GSR, SLBP, INTS15, AGPAT4, INPP5B,
BAP1, PCYT2, TTC3, CLASP1, GASK1B, EMP3, DEDD, ZDHHC9, PCYT1A, MMP14, BAZ1B, TMX3, MYH10, SEPTIN11, FAM234B, UNG, SDC4, SLC6A11, SERPINH1, SDF4, BMI1, ARRB2, NCAM2, CRKL, KHNYN,
ELOVL6, SLC23A2, ECE1, PRMT1, ID4, OSBP, LRRC59, TTC28, PCDHA8, RFT1, SHISAL1, BCL6B, NTRK2, VANGL2, WIPI2, RDH10, ANKH, PRKCD, TAL1, MISP3, USP24, SLC25A3, MAP7D1, AP5B1, NUP43,
RXRA, CHP1, FBXL14, ALAD, CACUL1, RGMA, AC020907.6, TMEM50A, CBX6, METTL16, PGR, MAPKBP1, IL13RA1, ATE1, RTN2, PRR11, USF2, POM121, COPS3, UBE2O, NFIB, ELMOD1, MBTD1, TRAPPC3, TSC22D2,
TNFRSF1A, TJP1, KRT80, R3HDM2, PPP3R1, GRIPAP1, NIBAN2, NPLOC4, MTUS1, EPAS1, KANSL3, HTATIP2, ADAM19, RC3H2, RNMT, MYO1E, ETF1, SDC3, SLC68A1, CPLX2, ARHGEF40, CDK19, GOSR1, UBN2, CREB3L2,
PRKCA, SKIL, KDM2A, HOXC11, ABLIM1, VCL, URB1, S100A1, ST3GAL1, TMEM164, DCAF10, RNF26, TMEM127, TMEM69, MRPS25, PGK1, RUNX1T1, ATM, DCAF11, TNFAIP2, RASD1, EDIL3, ADD1, UBQLN4, HEATR3,
ZFYVE26, SLC25A11, DCAF12, LANCL1, SLC36A1, RETREG2, ARPIN, CRLF3, ATXN2L, AR, MAPKAP1, CENPB, ERBB2, TRIM4, IL18BP, TRPS1, ERC1, FOXK1, ATXN1, ATXN1L, ANKRD10, ABCA7, CAMKK2, DBNL, TRIM28,
FAM53C, PDE3B, PRKACB, MYLK, EHD1, CALM3, HEG1, GRHL2, CANX, PLEC, GDI1, LRRC8B, NR6A1, MIEF1, FNDC3B, CIC, JUNB, AP3M2, TBX5, GATA3, BUD23, RBM20, ACTR2, TWIST1, SMG5,
CLDN7, AGO1, CELF1, SOX9, KMT5A, NOD2, SLC2A3, MARCHF8, OPCML, KLHDC4, NDRG3, PPP6R3, ELL, PCDH11X, JPT2, DPF2, GJC1, MKNK2, CTDSPL, COPZ1, AP1G1, ZHX3, RBM33, CD276, LRRC1,
LARGE1, CSK, TNS1, IL6R, UBXN7, PHLDB1, TCEA3, PTMS, ADIPOR2, NCBP3, CNNM4, TRAPPC2, JARID2, MRPL19, SPRYD4, CDC37, SLC7A5, WASL, RIPK1, VLDLR, TAB3, IFFO1, STXBP4, NUP50, BCOR,
DDA1, RTKN, TMED8, GREM1, SYVN1, RBCK1, PPP1R16B, RAB18, UGCG, LINGO1, PDXK, DNAJB4, MAPK1, AC114490.1, HPS1, ZBTB5, FZD3, NRBP2, HYCC2, RTL6, GHITM, MTMR12, AMDHD2, RNF217, GNE,
ESPL1, ZNF587, ATP2B1, MIDN, QPRT, FDXR, MYH9, CBX8, TSPYL5, PLAGL2, DAD1, BAMBI, P2RX5, TNKS, ZNF263, EGR3, TRIM41, CD151, NR4A1, LTBP1, E2F2, SRPK1, HROB, TMEM245, CS,
TBC1D22A, FKBP15, LASP1, FGFBP3, SMIM3, MBP, KCNQ4, CKAP5, KIAA0825, CTDSP1, DRAM1, MRPS26, PCDHA9, PPP3CB, PPCDC, ARPP19, GNA13, SPRY4, HNRNPA1, GLG1, ING5, COG1, CYSTM1, ELK4, ZMAT3,
OSMR, DVL3, AC137834.1, MS4A7, GOLGB1, MAP1A, VXN, BAHCC1, PPP1R12B, LAMC1, DTX3L, FMN2, BCORL1, NARS1, CA12, ZNF469, PCDHAC2, FERMT1, FOXN3, MRPS7, NCEH1, ALDH1L2, EPOR, CNOT9, IFNLR1,
FLT4, FGD1, UMAD1, UBTF, SMARCC1, SMAD7, PSME3IP1, PDP2, GTF3C4, MTA2, ZBTB4, NABP2, ADCY2, GRB2, RHBDF2, BRD3, SHFL, TNRC6A, IRGQ, RBPJ, SMG1, E2F7, ITGA2, SWT1, POLE,
TRIOBP, PCDHA2, SWAP70, HCFC1, ZFAND6, PHF19, TCF7L1, SEC61A1, SPARC, MICALL1, TBL1X, DENND11, BLOC1S5-TXNDC5, PIGC, BRD4, APEX2, NUP54, TRIM52, PCDHA6, SCD, MPZL3, CLDN4, PDGFA, GPATCH2, TRIQK,
CTBP2, NSD3, ARL10, MARK3, ZNF768, TRIM65, ATP2A2, ENTPD4, ZNF764, MLXIP, HM13, REXO1, PER1, HCLS1, CHKA, PRKAA1, NRARP, TEAD1, SLC35B2, HPS4, SRRM2, NECTIN4, HIPK3, AMPD2, NFIA,
PER2, MFHAS1, C5orf24, EFHD1, PKIA, PLEKHA1, BSDC1, GPRC5B, C1orf226, MME, PCGF3, NCLN, ATG5, LNPEP, CRK, HOMER2, ARGLU1, DNAJB12, LUC7L3, RMND5A, ZMYM4, NFAT5, TBC1D14, PRRC2C, SUDS3,
WNT7B
